embryonic camera-type eye development
Canis lupus familiaris, Gene Ontology annotations

The process occurring during the embryonic phase whose specific outcome is the progression of the eye over time, from its formation to the mature structure.

Identifier: GO:0031076
Synonyms: embryonic eye development
Parent terms: is a camera-type eye development; is a embryonic organ development
Child terms with annotated genes: embryonic camera-type eye morphogenesis (10)
Aspect: biological process
Evidence codes: IEA electronic annotation

Genes annotated directly (1):
- ALDH1A3 (aldehyde dehydrogenase 1 family member A3): involved in, IEA

Further genes annotated to more specific terms (10):
- FZD5 (frizzled class receptor 5)
- HIPK2 (homeodomain interacting protein kinase 2)
- PHACTR4 (phosphatase and actin regulator 4)
- PROX1 (prospero homeobox 1)
- SIX3 (SIX homeobox 3)
- SOX11 (SRY-box transcription factor 11)
- STRA6 (signaling receptor and transporter of retinol STRA6)
- TBX2 (T-box transcription factor 2)
- TH (tyrosine hydroxylase)
- TWIST1 (twist family bHLH transcription factor 1)
